Organism: Mus musculus
Source: Gene Ontology annotations
Aspect: biological process
Evidence codes: IEA electronic annotation; ISO sequence orthology; ISS sequence or structural similarity

Genes annotated directly (1):
- Slc31a1 (solute carrier family 31, member 1): involved in, ISS; IEA; ISO

Further genes annotated to more specific terms (2):
- Slc11a2 (solute carrier family 11 (proton-coupled divalent metal ion transporters), member 2)
- Steap2 (six transmembrane epithelial antigen of prostate 2)

GO term: plasma membrane copper ion transport
The directed movement of copper ions across the plasma membrane.
Identifier: GO:0015679
Synonyms: plasma membrane copper transport
Parent terms: is a copper ion transmembrane transport
Child terms with annotated genes: copper ion import across plasma membrane (3)
